BHLHA15 (basic helix-loop-helix family member a15)
Homo sapiens, ChEA3 tissue library, osteoblast

Content: genes co-expressed with the factor in samples of this tissue

Co-expressed genes (300):
SP7, HPDL, KCNG1, MYBBP1A, HGH1, ARHGEF19, IPO4, RP11-51F16.9, SP6, DIRAS3, IMP4, IGLV9-49, MFSD2A, CNOT9, AC006133.7, AC110754.3, AC124944.4, AE000661.36, ATP5MC1P8, CCND2P1, CTD-2533K21.3, EI24P4, FAM27E4, GPRC6A, HLFP1,
IFNA7, IGKV2D-14, IGLJ2, IGLVI-56, LL22NC03-30E12.10, MTCYBP12, MTND1P4, MTND6P33, OR2AH1P, OR4Q3, OR51G2, P2RY10BP, RP1-229K20.8, RP11-1217F2.18, RP11-2A1.1, RP11-326A19.2, RP11-338I24.1, RP11-432M8.14, RP11-432M8.3, RP11-502F1.2, RP11-510D21.2, RP11-565H13.3, RP11-6B19.3, RP11-814M22.2, RP4-799G3.2,
SNRPCP18, ELOCP35, TOMM22P3, TRAV9-1, WDR95P, ZNF971P, AC073072.6, CRISP2, CTAGE13P, ERVW-2, IGLC7, OR2M3, RP1-153P14.3, RP11-108B14.1, RP11-321E2.5, RP11-505K1.1, RP11-56P9.11, TRAV38-2DV8, VN1R64P, ZNF519P1, OR52M2P, VN1R70P, POLR3H, AL513523.1, AL513523.2,
RP11-925D8.3, LCE4A, PDCD11, RP11-187E13.3, NOC2L, RNF10P1, RP11-88E18.1, AGGF1P6, GTSF1L, GALNT14, DPPA2P3, OR4A15, GXYLT1P3, GARIN3P1, OR10T2, ROBO2P1, RP11-738O11.9, TAAR9, CIMIP4, THAP12P4, TMEM248P1, AC138472.4, STARP1, OR4D7P, HES3,
TRIM64EP, PAXBP1P1, NMNAT1P1, CGB5, WDR4, OR2B7P, OR8D4, VN1R21P, AC003958.6, ASS1P4, CYP4A27P, OR2M4, OR4X1, RARRES2P11, AC009310.1, SLX9P1, ZNF473, RP11-225B17.1, EARS2, RP11-157L10.1, RP11-432M8.16, RP11-769N21.2, KRT18P46, RP13-379L11.3, KATNBL1P4,
RAB9BP1, SSU72L6, VARS1, CCNG1P1, CTB-23I7.1, ATAD3A, KIR2DL1, RP11-787D11.1, VPS4A, NUCKS1P1, POP1, CTD-2119L1.1, OR5AU1, RP11-104C4.2, TMEM177, RBM14, RP11-341D18.6, PYHIN5P, RIC8A, TMEM201, KRT18P42, TTC4, DDX31, OR2T11, RP11-111A24.1,
KRTAP9-1, DNAJC11, ARF1, BOP1, CYP4F9P, CARMIL2, IGLV3-1, SERPINA7, OR2Q1P, PRXL2B, TSPAN7, FZD9, CYP2C44, VMO1, AJAP1, ALKBH2, OR7E31P, PPRC1, CHST1, NOLC1, RP11-1036E20.7, EEF2KMT, MRM3P2, IGLV2-28, RP11-147B8.4,
FAM90A27P, RBMY1HP, SLC35G4, FXR2, OR52S1P, KRT72, WNT7B, HBG1, TPSD1, SIGMAR1, AC018634.9, CTD-2008P7.7, GRXCR1, LYPLA2P3, MED28P4, OR13Z1P, OR2AM1P, TSEN15P3, MSTO1, KRT8P38, SEC23B, AP001425.14, AP000867.14, NUTF2P4, SRP72P1,
ASCC2, EIF4H, RP11-582E3.5, GPRIN1, RBM10, MOXD2P, SLC52A2, RP11-716A19.3, PUDPP1, CYP4Z2P, RP11-1H8.1, NUP62, BRPF1, DUX4L46, NFATC2, ABCF2, LRRC59, KCTD5, PDCL3P6, GRWD1, RP11-467I20.5, PAGE1, DHX37, SPATA31D5P, NCLN,
FADS2B, ZBTB9, AC115115.4, PTPRN, OR4A42P, RNF4, ATP5MF-PTCD1, KLHL25, TEX55, SGTA, HARS1, KIR2DL2, CEACAMP2, CCDC86, AGFG2, PYCR3, EIF3B, SF3B4, MED22, RP11-395L14.17, SSR2, PACSIN2, STIP1, RRP9, EIF5A,
CORO1A, RAVER1, NCS1, DOK2, NOL6, ZNF777, GMPPB, ARMC6, OR52X1P, PRPF4, BMS1, SNAPC2, FOXO3B, STRN4, QSOX2, DKC1, GRID1, VPS37B, CSK, IQCF2, CHST10, ELOVL1, RP11-147K6.2, MTCYBP3, CTU2,
RP11-126O22.2, LRFN1, HIRA, SLC35A2, HSPA8, SRM, RP11-30M20.1, MDH2, SURF4, RP11-793H4.1, KRT18P45, ZC3H18, RHOG, TUBAL3, CHMP6, NOP2, EBNA1BP2, RP11-294C11.8, UBL4A, SLC25A22, DBNL, AC006427.2, RP11-163O19.8, FSCN1, PFKP
